# nucleobase-containing compound metabolic process

Organism: Homo sapiens
Source: Gene Ontology annotations
Aspect: biological process
Further genes annotated only to more specific terms: 2785
Evidence codes: IDA direct assay; TAS traceable author statement

Any cellular metabolic process involving nucleobases, nucleosides, nucleotides and nucleic acids.

Genes annotated directly (26):
- ATIC (5-aminoimidazole-4-carboxamide ribonucleotide formyltransferase/IMP cyclohydrolase): involved in, TAS PMID:8567683
- BPNT1 (3'(2'), 5'-bisphosphate nucleotidase 1): involved in, TAS PMID:10224133
- CRMP1 (collapsin response mediator protein 1): involved in, TAS PMID:8973361
- CTPS1 (CTP synthase 1): involved in, TAS PMID:2113467
- DPYSL2 (dihydropyrimidinase like 2): involved in, TAS PMID:8973361
- DUT (deoxyuridine triphosphatase): involved in, TAS PMID:1325640
- ERH (ERH mRNA splicing and mitosis factor): involved in, TAS PMID:9074495
- FPGS (folylpolyglutamate synthase): involved in, TAS PMID:7721888
- GDA (guanine deaminase): involved in, TAS PMID:10075721
- MTAP (methylthioadenosine phosphorylase): involved in, TAS PMID:8687427
- NUDT2 (nudix hydrolase 2): involved in, TAS PMID:7487923
- OAS2 (2'-5'-oligoadenylate synthetase 2): involved in, TAS PMID:2440675
- OAS3 (2'-5'-oligoadenylate synthetase 3): involved in, TAS PMID:2440675
- PNP (purine nucleoside phosphorylase): involved in, IDA PMID:3029074
- POLR1H (RNA polymerase I subunit H): involved in, TAS PMID:10662553
- POLR3H (RNA polymerase III subunit H): involved in, IDA PMID:12391170
- PRPS2 (phosphoribosyl pyrophosphate synthetase 2): involved in, TAS PMID:2538352
- PRPSAP1 (phosphoribosyl pyrophosphate synthetase associated protein 1): involved in, TAS PMID:8611620
- PRPSAP2 (phosphoribosyl pyrophosphate synthetase associated protein 2): involved in, TAS PMID:9545573
- REXO2 (RNA exonuclease 2): acts upstream of or within, IDA PMID:10851236
- SLC28A2 (solute carrier family 28 member 2): involved in, TAS PMID:9435697
- SLC29A1 (solute carrier family 29 member 1 (Augustine blood group)): involved in, TAS PMID:8986748
- TK1 (thymidine kinase 1): involved in, TAS PMID:3335503
- TK2 (thymidine kinase 2): involved in, TAS PMID:9079672
- TPMT (thiopurine S-methyltransferase): involved in, TAS PMID:8316220
- UPP1 (uridine phosphorylase 1): involved in, TAS PMID:7488099

Identifier: GO:0006139
Synonyms: cellular nucleobase, nucleoside, nucleotide and nucleic acid metabolic process; cellular nucleobase, nucleoside, nucleotide and nucleic acid metabolism; nucleobase, nucleoside, nucleotide and nucleic acid metabolism
Parent terms: is a primary metabolic process
Child terms with annotated genes: nucleobase-containing compound biosynthetic process (1882); nucleobase-containing compound catabolic process (371); nucleobase-containing small molecule metabolic process (575); nucleic acid metabolic process (2273)
